# UDP-arabinopyranose mutase activity

Organism: Arabidopsis thaliana
Source: Gene Ontology annotations
Aspect: molecular function
Evidence codes: IBA biological aspect of ancestor; IDA direct assay; IEA electronic annotation; ISS sequence or structural similarity

Catalysis of the reaction: UDP-beta-L-arabinofuranose = UDP-beta-L-arabinopyranose.

Genes annotated directly (5):
- RGP5 (Alpha-1,4-glucan-protein synthase family protein): enables, ISS
- RGP1 (reversibly glycosylated polypeptide 1): enables, IDA PMID:21478444; IEA; IBA
- RGP2 (reversibly glycosylated polypeptide 2): enables, IDA PMID:21478444; IEA; IBA
- RGP4 (reversibly glycosylated polypeptide 4): enables, ISS
- RGP3 (reversibly glycosylated polypeptide 3): enables, IDA PMID:21478444; IEA; IBA

Shown not to apply (2):
- RGP4 : enables, IDA PMID:21478444
- RGP5 : enables, IDA PMID:21478444

Identifier: GO:0052691
Synonyms: UDP-arabinopyranose pyranomutase activity
Parent terms: is a intramolecular transferase activity
